Organism: Drosophila melanogaster
Source: Alliance of Genome Resources curated wild-type expression

Genes expressed here (1):
- amon (amontillado): (third instar larval stage, in situ reporter) PMID:27749829

Structure: larval TrpA1 BLA neuron
Neuron that expresses TrpA1 and has a cell body in the anterior part of the lateral region of the larval brain. It is activated by fast changes in temperature, with smaller responses to gradual changes in temperature.
Identifier: FBbt:00047258
Parent terms: is a supraesophageal ganglion neuron; is a larval TrpA1 neuron; is a larval thermosensory neuron; is a larval CNS neuron
